Relations of Homo sapiens FBXO27 in curated interaction databases, through Pathway Commons

FBXO27 interacts with BOC (BioGRID) [PMID 33961781]; CD79A (BioGRID) [PMID 33961781]; CLN5 (BioGRID) [PMID 23464991]; CLU (IntAct/BioGRID) [PMID 28514442, 33961781]; CUL1 (BioGRID) [PMID 18203720, 21640084]; ELAVL1 (BioGRID) [PMID 19322201]; HSP90AA1 (BioGRID) [PMID 22939624]; HSP90AB1 (IntAct) [PMID 22939624]; LAMP1 (BioGRID) [PMID 28743755]; LAMP2 (BioGRID) [PMID 28743755]; MGMT (BioGRID) [PMID 16226712]; NELL1 (IntAct/BioGRID) [PMID 28514442, 33961781]; OIT3 (BioGRID) [PMID 33961781]; RBX1 (BioGRID) [PMID 18203720, 21640084]; SKP1 (IntAct/BioGRID) [PMID 18203720, 21640084, 32296183]; SMPD1 (BioGRID) [PMID 33961781]; STUB1 (BioGRID) [PMID 16682404]; TFRC (BioGRID) [PMID 28743755]; TMEM25 (BioGRID) [PMID 33961781]; TOR1B (BioGRID) [PMID 33961781].
FBXO27 is in a complex with CUL1 (IntAct/CORUM) [PMID 14681455, 15520277, 18203720, 31432621, 34445249]; RBX1 (IntAct/CORUM) [PMID 14681455, 15520277, 18203720, 31432621, 34445249]; SKP1 (IntAct/CORUM) [PMID 14681455, 15520277, 18203720, 31432621, 34445249].